Organism: Homo sapiens
Source: DisGeNET, all sources
Class: Anatomical Abnormality

Score 0.1 to 0.3 (50):
- ARVCF (ARVCF delta catenin family member)
- BRCA1 (BRCA1 DNA repair associated)
- BRAF (B-Raf proto-oncogene, serine/threonine kinase)
- BRCA2 (BRCA2 DNA repair associated)
- CHRNG (cholinergic receptor nicotinic gamma subunit)
- COMT (catechol-O-methyltransferase)
- ERCC4 (ERCC excision repair 4, endonuclease catalytic subunit)
- FANCA (FA complementation group A)
- FANCC (FA complementation group C)
- FANCD2 (FA complementation group D2)
- FANCE (FA complementation group E)
- ACSL4 (acyl-CoA synthetase long chain family member 4)
- FANCB (FA complementation group B)
- FANCF (FA complementation group F)
- FANCG (FA complementation group G)
- FBN1 (fibrillin 1)
- GLA (galactosidase alpha)
- GP1BB (glycoprotein Ib platelet subunit beta)
- HLA-B (major histocompatibility complex, class I, B)
- IL12B (interleukin 12B)
- MYH3 (myosin heavy chain 3)
- MAP2K2 (mitogen-activated protein kinase kinase 2)
- RAD51 (RAD51 recombinase)
- RAD51C (RAD51 paralog C)
- RIT1 (Ras like without CAAX 1)
- RPS6KA3 (ribosomal protein S6 kinase A3)
- RREB1 (ras responsive element binding protein 1)
- SKI (SKI proto-oncogene)
- SOS1 (SOS Ras/Rac guanine nucleotide exchange factor 1)
- TBX1 (T-box transcription factor 1)
- MLX (MAX dimerization protein MLX)
- HIRA (histone cell cycle regulator)
- UFD1 (ubiquitin recognition factor in ER associated degradation 1)
- XRCC2 (X-ray repair cross complementing 2)
- SEC24C (SEC24 homolog C, COPII component)
- SEMA3E (semaphorin 3E)
- AMMECR1 (AMMECR nuclear protein 1)
- MAD2L2 (mitotic arrest deficient 2 like 2)
- KCNE5 (potassium voltage-gated channel subfamily E regulatory subunit 5)
- UBE2T (ubiquitin conjugating enzyme E2 T)
- TMEM70 (transmembrane protein 70)
- FANCL (FA complementation group L)
- RFWD3 (ring finger and WD repeat domain 3)
- FANCI (FA complementation group I)
- CHD7 (chromodomain helicase DNA binding protein 7)
- FANCM (FA complementation group M)
- PALB2 (partner and localizer of BRCA2)
- BRIP1 (BRCA1 interacting DNA helicase 1)
- SLX4 (SLX4 structure-specific endonuclease subunit)
- JMJD1C (jumonji domain containing 1C)

Disease: Abnormality of aortic valve
UMLS: C3164445
